Organism: Homo sapiens
Source: Enrichr library GO Biological Process 2026
Set type: genes annotated to a Gene Ontology biological process
Resource: http://www.geneontology.org/

Genes (54):
VPS33B, VPS4A, CHMP1B, CALM1, RUBCNL, CHMP4B, CLN3, GABARAPL1, CHMP5, CHMP1A, VAMP7, CHMP4C, IRGM, ATG12, ATP2A2, EPG5, VIPAS39, VAMP8, CHMP4A, VMP1, ATG14, BECN1, MFSD8, GABARAPL2, LIX1L,
SNAP29, TECPR1, VPS33A, VPS39, MAP1LC3B2, PIK3C3, STX17, CHMP6, VCP, SNX14, VTI1B, MAP1LC3A, WIPI2, MAP1LC3C, AFG2B, VPS16, CHMP2A, GABARAP, UBQLN1, MAP1LC3B, CHMP2B, LIX1, CHMP3, TSG101, UVRAG,
LAMP2, VPS4B, CHMP7, PIK3R4

Gene list: Autophagosome Maturation (GO:0097352)
